Organism: Candidozyma auris
Source: Gene Ontology annotations
Aspect: molecular function
Evidence codes: IEA electronic annotation

Genes annotated directly (1):
- B9J08_001397: enables, IEA

GO term: alpha-1,4-mannosyltransferase activity
Catalysis of the transfer of a mannose residue to an oligosaccharide, forming an alpha-(1->4) linkage.
Identifier: GO:0051751
Parent terms: is a mannosyltransferase activity
